Organism: Homo sapiens
Source: Harmonizome dataset DISEASES Experimental Gene-Disease Association Evidence Scores
Set type: disease
Association: gene-disease associations by integrating evidence from experimental studies
Measurement: genetic association by data aggregation from genome-wide association and other genetic association studies

Genes (51):
RDH14, TSHZ1, ATP8A2, CHODL, FLNB, TSPAN7, SAYSD1, FLG2, PRM1, PERP, GRID1, DAB1, ZNF804B, KAT14, MTMR3, ROBO2, CCNL1, PDE8A, LRMDA, CATSPER3, RUFY1, MCTP1, TMEM106B, MACROD2, CAMK1D,
ATOH7, IFI44, KLHL8, EMP2, SH2D3C, ASB3, AKAP6, NTNG1, PCDH7, MAGI3, SHC4, COL23A1, SEM1P1, SGPP2, WWOX, CCDC69, MSRA, GADL1, CDH9, SEMA6D, NALF1, LRP2, QSOX1, ALDH4A1, OLIG2,
VGLL4

Gene set: eating disorder
A specific developmental disorder that is characterized by abnormal eating habits that may involve either insufficient or excessive food intake to the detriment of an individual's physical and emotional health. (Human Disease Ontology, DOID_8670)
